Organism: Mus musculus
Source: miEAA, miRTarBase mature

microRNAs (9):
- mmu-miR-741-3p
- mmu-miR-15a-5p
- mmu-miR-185-5p
- mmu-miR-9-5p
- mmu-miR-340-5p
- mmu-miR-758-3p
- mmu-miR-181a-5p
- mmu-miR-3473a
- mmu-miR-882

microRNA set: Myo5a
